Cell type: Neural stem cells, Brain
Species: Homo sapiens
Database: singleCellBase
Subtypes: Radial glial neural stem cells
Papers: Human-Specific NOTCH2NL Genes Affect Notch Signaling and Cortical Neurogenesis
Tissue: Brain

Markers, PMID 29856954 (2):
- PAX6 (paired box 6)
- SOX2 (SRY-box transcription factor 2)
